GO term: laminin-521 trimer
Species: Homo sapiens
Database: Gene Ontology annotations
Description: A laminin complex composed of alpha5, beta2 and gamma1 polypeptide chains.
Identifier: GO:0043260
Synonyms: laminin-11 complex; laminin-521 complex
Parent terms: is a laminin trimer
Aspect: cellular component
Evidence codes: IEA electronic annotation; TAS traceable author statement

Genes annotated directly (3):
- LAMA5 (laminin subunit alpha 5): part of, TAS PMID:16236823; TAS PMID:21421915; IEA
- LAMB2 (laminin subunit beta 2): part of, TAS PMID:16236823; TAS PMID:21421915; IEA
- LAMC1 (laminin subunit gamma 1): part of, TAS PMID:16236823; TAS PMID:21421915; IEA
